# CHEMBL1212994

Organism: Homo sapiens
Source: DSigDB
Evidence: ChEMBL activity

Targets (1):
- CHRM4 (cholinergic receptor muscarinic 4)
